Organism: Homo sapiens
Source: Orphanet rare diseases and associated genes

Associated genes (1):
- PPP2R5C (protein phosphatase 2 regulatory subunit B'gamma): disease-causing germline mutation(s), PMID:25972378 PMID:39978342

Disease: Houge-Janssens syndrome type 4
Identifier: ORPHA:726667
Parent terms: is a Houge-Janssens syndrome
